iModulon: FecI iModulon
Species: Escherichia coli K-12 MG1655
Database: iModulonDB, dataset precise815
Regulator: FecI
Category: Metal Homeostasis
Overlap with the known regulon: precision 62%, recall 100%
Method: independent component analysis of an RNA expression compendium
Expression variance explained: 0.10%

Member genes:
- entC (b0593): isochorismate synthase EntC [Coenzyme transport and metabolism]
- entB (b0595): enterobactin synthase component B [Secondary metabolites biosynthesis, transport, and catabolism]
- entA (b0596): 2,3-dihydro-2,3-dihydroxybenzoate dehydrogenase [Lipid transport and metabolism]
- fecE (b4287): ferric citrate ABC transporter ATP binding subunit [Inorganic ion transport and metabolism]
- fecD (b4288): ferric citrate ABC transporter membrane subunit FecD [Inorganic ion transport and metabolism]
- fecC (b4289): ferric citrate ABC transporter membrane subunit FecC [Inorganic ion transport and metabolism]
- fecB (b4290): ferric citrate ABC transporter periplasmic binding protein [Inorganic ion transport and metabolism]
- fecA (b4291): ferric citrate outer membrane transporter [Inorganic ion transport and metabolism]
